MAP3K2
Homo sapiens, Harmonizome dataset PhosphoSitePlus Substrates of Kinases

mitogen-activated protein kinase kinase kinase 2. The protein encoded by this gene is a member of serine/threonine protein kinase family. This kinase preferentially activates other kinases involved in the MAP kinase signaling pathway. This kinase has been shown to directly phosphorylate and activate Ikappa B kinases, and thus plays a role in NF-kappa B signaling pathway. This kinase has also been found to bind and activate protein kinase C-related kinase 2, which suggests its involvement in a regulated signaling process. [provided by RefSeq, Jul 2008] (NCBI Entrez Gene Database, 10746)

Link: http://www.ncbi.nlm.nih.gov/gene/10746
Set type: kinase
Association: substrate-kinase associations from low-throughput or high-throughput phosphoproteomics data
Measurement: association by data aggregation

Genes (2):
- MAP3K2 (mitogen-activated protein kinase kinase kinase 2)
- RIPK4 (receptor interacting serine/threonine kinase 4)
